Transcription factor: HOXD9 (homeobox D9)
Species: Homo sapiens
Database: ChEA3 tissue library, circulatory
Content: genes co-expressed with the factor in samples of this tissue

Co-expressed genes (300):
STAP2, NT5M, ARHGAP8, PTPMT1, HNF1B, HOXC9, PSMG3, LRRC61, RHEX, PRR19, RIMKLA, BRD9, NHERF1, EPHA10, HIC2, SLC68A1, MRPS26, TSEN54, TMEM145, SLC7A6OS, PLA2G4B, SLC48A1, GLS2, HOXC10, EXO5,
STEEP1, SCAND1, OSGEP, TONSL, SLC29A2, ZNF212, SRRD, E2F2, CMTM3, H2BC20P, POU5F1, AKAP8, TIMM50, ZMYND10, UQCC3, INTS15, CCDC163, CPLX4, AUNIP, RP11-473P24.2, CDT1, KLC3, PQBP1, PHAF1, SNN,
CSTF1, HOXB9, TTC21A, NOSIP, MT1XP1, GALNT14, ALOX15, CENPV, H3C9P, RCE1, SPATA33, FANCE, WASHC2FP, MTFP1, RP11-277P12.6, RP5-862P8.2, GNAZ, KCNC2, ZIC2, RANBP1, SSTR5, RPS6KA1, NUDT8, ATRIP, SPINT2,
PLPP2, PITHD1, RUMY4, PIMREG, SAYSD1, ELF3, CISD3, DNMT3B, SHH, TUBA5P, NFKBIB, WDR62, FOXRED1, FBXO44, CLP1, ORC6, MAGEA10, H1-10, LY6K, WDR70, DAND5, ARID3B, CITED4, HAVCR1, NR2C2AP,
MESP1, CDC42BPG, AC110615.1, CHTOP, MAD2L2, PAFAH1B3, POLR1C, RFC2, CD70, FBXO2, RHOF, ADM5, DNLZ, KRT8, CABYR, GTF3C5, PLEKHH1, RP1-34B20.4, MNX1, CATSPERZ, TINAG, TMEM52, ZNF232, PARD6A, RTN4R,
MANEAL, IMPA2, C1orf174, CLDN16, S100A2, PEX16, MYBL2, TERT, CDH12, CHMP4BP1, CHRAC1, HMG20B, UGT2B7, PPP1R16A, PDXP, ZBED10P, RASGEF1C, POP4, ISYNA1, GRIN2C, ALYREF, RP11-52B19.10, CHST10, RRP1, AC105339.1,
ASPHD2, RARRES2P6, CTSV, NOXO1, TP73, NOTUM, KREMEN2, IDH3B, C1QL1, CHRNA5, GTPBP3, VSTM1, GRIP1, RUNDC3A, ACTR5, PSMC3IP, RHOV, NYAP2, H2AB3, FBXL6, RAPGEF3, LSR, KIF17, GPKOW, RHNO1,
CSPG5, ARHGEF39, PRORY, GPRIN1, RP11-501C14.7, PKMYT1, HENMT1, CAMSAP3, CNFN, ARL11, TMEM203, TRAPPC2L, DEDD, NRG2, ANKRD16, FAM221B, C1QL4, PAX2, NDUFS7, DISP3, LSM14B, ARHGEF16, RAB42, PKP3, SLC16A5,
WWOX, RUMY2, LRTM2, LRRN4, CDK2, CLPSL2, RHEBL1, UBAC1, SYP, AP1M2, SPMIP11, LA16C-60H5.7, NDUFS3, NFYC, FAHD2B, LARGE2, TGIF2, USP43, MAPK8IP2, RPL23AP39, KLHDC4, CYP4F29P, EMC8, TFAP2C, INSM2,
CHAF1B, H2AX, NEUROG2, TEN1, TRIML1, NCOR1P1, STRA13, E2F1, SEPTIN14P12, HOXD11, LAG3, CA10, GTF2IRD2P1, SURF2, RP11-411B6.6, KIF2C, DNAH3, ELP6, LAT2, WNT10B, GJB3, TUBA4A, PBOV1, TRIML2, FRMD8,
TRNAU1AP, MAP3K9, LYRM9, SLC22A11, KHDC1L, F12, PDZK1IP1, ADGRB1, RECQL4, RP4-635E18.9, TIMM17B, ZBED2, KISS1R, MT1JP, EMC3-AS1, H3P6, BAG1, PHF21B, ADCK5, TOMM40, PDF, DPF1, TAF11, ZNF593, FRG2,
BCL2L12, PRPF6, RAB19, CIB2, CIAPIN1, RP11-809N15.3, AC007325.4, AURKA, TNFRSF17, CMTM8, MATN4, GNB1L, NBEAP3, NCAPH2, RP11-195F19.5, PSMB10, MAZ, PRSS22, CDRT15P10, ATP23, SIVA1, EPHA6, WFDC2, ATF4P4, PAQR4
